N-acetyllactosaminide alpha-2,3-sialyltransferase activity
Rattus norvegicus, Gene Ontology annotations

Catalysis of the reaction: a beta-D-galactosyl-(1->4)-N-acetyl-beta-D-glucosaminyl derivative + CMP-N-acetyl-beta-neuraminate = an N-acetyl-alpha-neuraminyl-(2->3)-beta-D-galactosyl-(1->4)-N-acetyl-beta-D-glucosaminyl derivative + CMP + H+.

Identifier: GO:0008118
Synonyms: N-acetyllactosaminide alpha-2,3-sialyltransferase
Parent terms: is a sialyltransferase activity
Aspect: molecular function
Evidence codes: IEA electronic annotation; ISO sequence orthology; ISS sequence or structural similarity; TAS traceable author statement

Genes annotated directly (3):
- St3gal6 (ST3 beta-galactoside alpha-2,3-sialyltransferase 6): enables, IEA; ISS; ISO
- St3gal4 (ST3 beta-galactoside alpha-2,3-sialyltransferase 4): enables, IEA; ISS; ISO
- St3gal3 (ST3 beta-galactoside alpha-2,3-sialyltransferase 3): enables, TAS PMID:1400416; IEA
